Disease: visceral heterotaxy 9
Species: Drosophila melanogaster
Database: Alliance of Genome Resources disease annotations
Description: A visceral heterotaxy that is characterized by randomization of organ laterality, resulting in defects such as situs inversus and dextrocardia and that has material basis in homozygous mutation in the MNS1 gene on chromosome 15q21.
Identifier: DOID:0051023
Synonyms: autosomal visceral heterotaxy-9 with male infertility; HTX9; Visceral Heterotaxy 9, Autosomal
Parent terms: is a autosomal recessive disease; is a male infertility; is a Visceroatrial Heterotaxy, Autosomal Recessive
Evidence codes: IEA electronic annotation

Associated genes (1):
- CG7352 (uncharacterized protein): implicated via orthology, IEA based on MNS1 (Hsa)
